COPI vesicle coat
Gallus gallus, Gene Ontology annotations

One of two multimeric complexes that forms a membrane vesicle coat. The mammalian COPI subunits are called alpha-, beta-, beta'-, gamma-, delta-, epsilon- and zeta-COP. Vesicles with COPI coats are found associated with Golgi membranes at steady state.

Identifier: GO:0030126
Synonyms: coatomer
Parent terms: is a vesicle coat; part of Golgi apparatus; part of COPI-coated vesicle membrane
Aspect: cellular component
Evidence codes: IBA biological aspect of ancestor; IEA electronic annotation

Genes annotated directly (4):
- COPB2 (coatomer protein complex subunit beta 2): part of, IBA; IEA
- COPG1 (coatomer protein complex subunit gamma 1): part of, IEA
- COPE (coatomer protein complex subunit epsilon): part of, IBA
- TMED3 (transmembrane p24 trafficking protein 3): part of, IBA

Genes annotated directly: part of, IEA; IBA (5):
- ARCN1 (archain 1)
- COPA (coatomer protein complex subunit alpha)
- COPB1 (coatomer protein complex subunit beta 1)
- COPG2 (coatomer protein complex subunit gamma 2)
- COPZ1 (coatomer protein complex subunit zeta 1)
